# methylmalonic aciduria and homocystinuria type cblG

Organism: Rattus norvegicus
Source: Alliance of Genome Resources disease annotations
Evidence codes: IEA electronic annotation

A methylmalonic acidemia that is characterized by megaloblastic anemia, lethargy, failure to thrive, developmental delay, intellectual deficit and seizures, has material basis in homozygous or compound heterozygous mutation in the MTR gene on chromosome 1q43 that causes an inborn error of vitamin B12 metabolism.

Associated genes (1):
- Mtr (5-methyltetrahydrofolate-homocysteine methyltransferase): implicated via orthology, IEA based on MTR (Hsa)

Identifier: DOID:0050733
Parent terms: is a Methylmalonic Aciduria and Homocystinuria; is a amino acid metabolic disorder
